familial atrial fibrillation 13
Homo sapiens, Rat Genome Database disease ontology annotations

A familial atrial fibrillation that has material basis in heterozygous mutation in the SCN1B gene on chromosome 19q13.11.

Identifier: DOID:0061381
Synonyms: ATFB13
Parent terms: is a familial atrial fibrillation; is a autosomal dominant disease
Evidence codes: IAGP association of genotype and phenotype

Genes annotated directly (1):
- SCN1B (sodium voltage-gated channel beta subunit 1): IAGP from OMIM; IAGP from ClinVar PMID:17020904; IAGP from ClinVar PMID:18464934; 4 more
